Structure: pm6
Species: Caenorhabditis elegans
Database: WormBase anatomy annotations
Description: sixth pharyngeal muscle cell layer
Identifier: WBbt:0003724
Parent terms: is a pharyngeal muscle cell; part of terminal bulb
Child terms with annotated genes: pm6VR (3); pm6VL (1)

Genes expressed here (35):
- nas-6 (Metalloendopeptidase;Zinc metalloproteinase nas-6): WBPaper00066305 | enriched, WBPaper00061340
- srab-4 (Serpentine Receptor, class AB (Class A-like)): WBPaper00024667
- hum-7 (Unconventional myosin-IXa-like): WBPaper00055566 | enriched, WBPaper00065841
- ckb-3 (Putative choline kinase B3): WBPaper00056316
- gap-2 (Ras GTPase-activating protein gap-2): WBPaper00003085
- daf-12 (Nuclear hormone receptor HR3;Nuclear hormone receptor family member daf-12): WBPaper00004422
- aex-2 (G-protein coupled receptor aex-2): WBPaper00002319
- ser-2 (G-protein coupled receptors family 1 profile domain-containing protein;Tyramine receptor Ser-2): WBPaper00006180
- grl-11 (Ground-like domain-containing protein): WBPaper00028754
- F10C2.5 (alpha-1,2-Mannosidase): WBPaper00062528
- eat-20 (Abnormal pharyngeal pumping eat-20): WBPaper00003907 | enriched, WBPaper00061340
- cdr-4 (CaDmium Responsive): WBPaper00031378
- oig-4 (Immunoglobulin domain-containing protein oig-4): WBPaper00038066
- inx-3 (Innexin-3): WBPaper00034741 | enriched, WBPaper00065841
- nas-15 (Zinc metalloproteinase nas-15): WBPaper00035910
- sap-49 (Splicing factor 3B subunit 4): WBPaper00003326
- F01F1.2 (COX assembly mitochondrial protein): WBPaper00005281
- idpb-1 (Intrinsically Disordered Protein, class B): WBPaper00036465 | enriched, WBPaper00065841
- smp-2 (Sema domain-containing protein): WBPaper00005258
- anmt-2 (Nicotinamide N-methyltransferase): WBPaper00005281 | enriched, WBPaper00065841
- lam-3 (Laminin subunit alpha lam-3): WBPaper00006014
- pezo-1 (Piezo-type mechanosensitive ion channel component 1): WBPaper00062438
- cbs-1 (Cystathionine beta-synthase cbs-1): WBPaper00040626
- F54C9.7 (uncharacterized protein): WBPaper00005281
- lev-11 (Levamisole resistant protein 11;Tropomyosin;Tropomyosin isoforms a/b/d/f;Tropomyosin isoforms c/e): WBPaper00004944
- sup-37 (C2H2-type domain-containing protein): WBPaper00041001 | enriched, WBPaper00061340
- let-60 (Ras protein let-60): WBPaper00003049
- cfi-1 (AT-rich interactive domain-containing protein cfi-1): WBPaper00005226
- ceh-22 (Homeobox domain-containing protein;Homeobox protein ceh-22): enriched, WBPaper00065841 | uncertain, WBPaper00006411
- idpb-3 (Intrinsically Disordered Protein, class B): WBPaper00064648
- elt-4 (putative transcription factor elt-4): WBPaper00006178 | enriched, WBPaper00061340; WBPaper00065841
- itr-1 (Inositol 1,4,5-trisphosphate receptor itr-1): WBPaper00003693 | enriched, WBPaper00065841
- cua-1 (P-type Cu(+) transporter): WBPaper00003292
- W05B10.4 (Ras-associating domain-containing protein): WBPaper00005281 | enriched, WBPaper00061340
- sulp-3 (Sulfate permease family protein 3): WBPaper00025075

Genes expressed here: WBPaper00034741 (9):
- eat-5 (Innexin eat-5)
- inx-10 (Innexin;Innexin-10)
- inx-11 (Innexin;Innexin-11)
- inx-14 (Innexin-14)
- inx-2 (Innexin-2)
- inx-6 (Innexin-6)
- inx-7 (Innexin;Innexin-7)
- inx-8 (Innexin-8)
- inx-9 (Innexin)

Genes expressed here: WBPaper00044287 (4):
- gly-11 (Putative polypeptide N-acetylgalactosaminyltransferase 11)
- K05B2.2 (RAB6-interacting golgin;Ras-associating domain-containing protein)
- ooc-5 (Torsin-like protein)
- R05G6.10 (Ras-GEF domain-containing family member 1B;Ras-GEF domain-containing protein)

Genes expressed here: enriched, WBPaper00061340 (239):
ech-1.1, comt-1, trak-1, dyci-1, zig-8, C06E4.2, rfk-1, chtb-2, nhr-12, B0554.1, cpd-1, gadr-3, T02E9.5, sel-15, lron-2, cdh-5, Y6E2A.10, kin-32, nssp-53, C45B11.6, otpl-6, hum-10, Y37A1A.4, nhr-183, nep-21,
ZK177.11, F53A3.1, B0302.5, T03D8.6, ntl-2.2, pqn-13, nhr-133, T27E4.5, T22C1.11, chtl-1, F53B3.3, hgap-2, irx-1, aaim-1, F38A5.8, F28F5.4, cest-17, F58D5.2, C02D5.2, gck-1, sec-61.B, pqn-26, dsl-7, C05E11.7, ile-1,
dpy-13, nhr-56, ZC84.6, nssp-20, C01C4.3, C55C3.8, efn-4, T21D12.7, C06E7.4, tns-1, chts-1, F26F12.4, R05D7.7, srr-9, K08B5.2, C08G9.2, zig-4, F17A9.4, chtb-1, klf-2, slc-9B.1, C04E6.12, hyl-1, gly-5, R02F11.1,
F09E10.6, nmy-1, efa-6, F21E9.2, crb-3, ugt-45, decr-1.2, hgap-1, F52E4.5, tpra-1, F07H5.13, fbxl-5, C31G12.4, T06A4.1, marc-5, frm-1, gcs-1, EEED8.2, fipr-6, nhr-225, Y65B4A.2, cpna-2, ZC443.4, Y41D4B.14, Y73F8A.1159,
sym-2, klp-12, toc-1, crp-1, noca-1, T28D6.5, F31E3.12, ZK899.2, zmp-2, mps-2, itm-2, F56D2.3, F11D5.1, F43G6.16, exc-9, dhs-16, gei-13, cpg-19, dnj-27, C04G6.4, T15B12.1, pdi-6, M6.11, B0198.3, F54E2.2,
W01C9.2, pdi-1, R07B1.9, F14B4.1, abl-1, best-20, oma-2, plpr-1, Y46E12A.3, T05C12.4, nhr-103, siss-1, srv-24, T09D3.3, ctg-2, W01C9.1, R09E10.5, C18E9.7, F56A8.9, R09D1.12, T12G3.4, F28F5.6, duox-2, fox-1, lgx-1,
sec-16A.1, mob-2, T28D9.1, Y59C2A.2, Y43F8B.3, lin-24, mnr-1, dpf-6, nspg-4, snpc-1.3, pqn-73, unc-43, K11C4.2, T06C12.12, nep-16, dhs-25, crld-1, daam-1, prp-6, C49C8.6, dep-1, Y56A3A.6, faxc-1, Y65A5A.1, srt-19,
dlgr-1, nspb-5, C18H9.1, Y61A9LA.7, cars-1, K02E10.6, C06B8.7, nep-12, Y67D8C.9, lhfp-4, sma-4, shn-1, ttr-54, sec-61.A, ttr-37, egal-1, srsx-35, egl-43, K10D6.4, nfki-1, ZK265.7, cld-9, zipt-7.2, mab-31, aat-1,
dylt-3, gst-19, C26B2.8, rgl-1, rpt-3, nhr-142, F57B1.6, pqn-67, ltd-1, srsy-2, lgc-27, peb-1, K04C2.8, Y38C1AA.1, lec-11, hsp-3, idpp-2, enpl-1, ZC84.1, unc-78, Y116A8C.19, algn-6, miro-1, F01F1.15, Y73B3A.16,
R09H10.2, nhr-58, ztf-16, ina-1, ZK512.1, ajm-1, famk-1, ser-4, K11G12.6, ilcr-1, T24F1.7, M106.2, ugt-52, rpms-1

Genes expressed here: enriched, WBPaper00061340; WBPaper00065841 (55):
C14B9.2, C51E3.10, C54E4.4, cdh-9, ceh-60, clik-3, cyp-13A5, ergi-1, F10G8.8, F26E4.7, F26F2.8, F28B4.4, F41G3.3, F43D2.6, F54D5.15, F55G1.1, F56C9.8, F58E6.11, F59B10.3, fipr-8, idpa-1, idpp-14, K07G5.4, K10D3.4, K10H10.12,
kin-36, let-522, ncam-1, nhr-7, npr-22, npr-41, oig-3, pha-4, phg-1, R09F10.8, spin-2, src-2, sssh-1, T05C1.1, T18D3.5, tnc-2, tsp-16, ttr-21, ugt-2, ugt-57, W03F8.6, W09C2.7, W10C8.4, W10C8.6, Y50E8A.5,
Y57G11B.2, ZC455.1, ZK1290.14, ZK836.3, ZK863.8

Genes expressed here: enriched, WBPaper00065841 (269):
aat-5, abf-5, abf-6, acl-11, acr-7, adh-1, anmt-3, ant-1.2, asah-2, asns-1, atln-2, axl-1, B0218.5, B0228.9, B0393.9, bcmo-2, bus-19, C01B10.3, C02B8.12, C02G6.3, C04A2.15, C05A9.2, C06C3.7, C07D10.1, C09G9.5,
C18E9.9, C18H2.2, C30G12.1, C30G4.4, C34E11.2, C37C3.12, C38C3.4, C44C10.9, C45E5.3, C45G9.6, C46F4.3, C47E8.9, C50B8.5, C50B8.6, C51E3.9, C53B7.3, cal-1, cdc-50.B, cdd-1, cest-12, cex-2, cgt-3, chw-1, clec-89, clh-3,
clik-2, cpi-1, cpn-4, csq-1, cth-2, cyp-13A2, cyp-25A2, cyp-33C8, D1053.3, dao-6, dex-1, dlc-5, dmd-8, elo-6, eya-1, eyg-1, F08B12.4, F09B12.7, F09C6.3, F09F7.6, F09F9.1, F11E6.8, F13D11.3, F13H10.5, F14H12.3,
F16F9.1, F18G5.6, F22E12.3, F22H10.2, F23H12.3, F32A5.4, F35C11.5, F36F2.1, F36F2.2, F40F9.10, F41C3.11, F41C3.8, F41E6.15, F41H10.5, F46C5.2, F47G9.4, F48F5.6, F49B2.6, F49E10.4, F53A9.7, F53A9.9, F54D1.6, F55A4.7, F55D12.5, F57F5.3,
F58E6.4, faah-1, fbxa-44, fbxl-4, fipr-1, fipr-10, fipr-11, fipr-13, fipr-2, fipr-3, fipr-5, fipr-9, ftn-2, glb-33, gon-2, gpa-1, gpn-1, gpx-5, gst-15, gst-20, gst-27, gst-44, gtr-1, hex-5, hic-1,
hpo-26, hsp-12.2, hsp-16.20, hsp-17, htrl-1, icl-1, idpc-2, idpp-1, idpp-10, idpp-11, idpp-15, idpp-16, ifas-2, igeg-2, ikb-1, irld-8, K06A9.2, K07A12.8, K07E8.6, kel-20, kin-9, lact-7, lat-2, lbp-5, lec-7,
lgc-11, lgmn-1, lido-17, lin-3, M03D4.4, M110.10, M60.7, M88.3, M88.4, madf-5, mrps-6, myo-1, myo-2, myo-5, myo-6, nas-25, nas-8, nex-2, nhl-1, nhr-112, nhr-117, nhr-213, nhr-231, nhr-260, nhr-54,
nhr-8, nspb-12, nspg-5, osta-3, otpl-1, pgp-13, pgp-14, pgp-9, pho-4, piit-1, pnc-1, pqn-31, pqn-35, pqn-36, pqn-74, pqn-89, pqn-94, prk-1, psa-3, R08F11.4, R10D12.7, set-18, sms-5, spi-2, sptl-2,
srh-77, srlf-12, srlf-19, srlf-3, srlf-35, srr-3, stdh-4, strm-1, suco-1, T03F1.11, T05H4.15, T10C6.15, T12D8.9, T20B5.2, T25G12.11, T28B8.3, tag-243, tat-2, tni-4, tnt-3, tnt-4, tsp-15, tsp-3, ttc-36, ttr-23,
ttr-26, ttr-27, ttr-28, ttr-33, twk-11, uda-1, unc-120, unc-22, unc-52, vamp-8, W02A2.9, W02F12.2, W03F9.4, W03G1.5, W03G9.10, W04B5.3, W06H8.2, W09C2.8, W09G12.7, W10C8.5, Y110A7A.21, Y116A8B.4, Y39B6A.5, Y41C4A.11, Y43F8B.1,
Y45F10D.2, Y51H7BR.4, Y55D5A.4, Y70C5C.1, Y73F4A.2, Y7A5A.11, Y7A5A.22, Y87G2A.19, Y9D1A.2, ZC116.1, ZC317.2, ZC334.7, ZK328.10, ZK328.6, ZK622.4, ZK669.2, ZK792.4, ZK809.8, ztf-2

Further genes annotated to more specific terms (2):
efn-2 nlp-8
